Relations of Homo sapiens SPARC in curated interaction databases, through Pathway Commons

SPARC interacts with ACAA2 (BioGRID) [PMID 31536960]; AGMAT (BioGRID) [PMID 31536960]; ATF6 (BioGRID) [PMID 31536960]; BCAT1 (BioGRID) [PMID 31536960]; CAPNS1 (BioGRID) [PMID 31536960]; COL11A1 (BioGRID) [PMID 19542224]; COL13A1 (HPRD) [PMID 11956183]; COL18A1 (BioGRID) [PMID 19542224]; COL1A1 (IntAct/BioGRID/HPRD) [PMID 2745554, 7034958, 19542224, 26848503]; COL1A2 (HPRD) [PMID 7034958]; COL2A1 (HPRD) [PMID 2745554]; COL3A1 (IntAct/DIP/BioGRID/HPRD) [PMID 2745554, 19011090]; COL5A1 (BioGRID) [PMID 2745554]; CPEB2 (BioGRID) [PMID 22157746]; CREB3L3 (BioGRID) [PMID 33961781]; CSTL1 (BioGRID) [PMID 33961781]; CTSK (HPRD) [PMID 8647860]; CYB5B (BioGRID) [PMID 31536960]; DISC1 (IntAct) [PMID 31413325]; EPHX2 (BioGRID) [PMID 31536960]; FDPS (BioGRID) [PMID 31536960]; FH (BioGRID) [PMID 31536960]; FN1 (HPRD) [PMID 2745554]; GPX1 (BioGRID) [PMID 31536960]; HEXA (BioGRID) [PMID 31536960].
SPARC interacts with HIBADH (BioGRID) [PMID 31536960]; HSPG2 (HPRD) [PMID 2745554]; ILF3 (IntAct/BioGRID) [PMID 30021884]; IMPDH2 (BioGRID) [PMID 31536960]; LDHA (BioGRID) [PMID 31536960]; LSG1 (IntAct/BioGRID) [PMID 30021884]; MAPT (IntAct) [PMID 35063084]; MYC (BioGRID) [PMID 35013218]; MYOC (IntAct) [PMID 20926826]; NDUFB10 (BioGRID) [PMID 31536960]; NPEPPS (BioGRID) [PMID 31536960]; PCNA (IntAct) [PMID 26030842]; PDGFA (HPRD) [PMID 1311092]; PDGFB (BioGRID) [PMID 1311092]; PHOSPHO2 (IntAct/BioGRID) [PMID 30021884]; PLAT (HPRD) [PMID 2745554]; PLG (BioGRID/HPRD) [PMID 2745554, 7982919]; PPP4C (BioGRID) [PMID 33961781]; RASSF7 (BioGRID) [PMID 26186194, 33961781]; RNPS1 (BioGRID) [PMID 33961781]; RYBP (IntAct) [PMID 34316702]; SDC2 (HPRD) [PMID 2745554]; SSBP1 (BioGRID) [PMID 31536960]; TBC1D14 (IntAct/BioGRID) [PMID 30021884]; TGFB1 (HPRD) [PMID 15034927].
SPARC interacts with TGFBI (BioGRID) [PMID 23019342]; TGM2 (HPRD) [PMID 7730416]; THBS1 (HPRD) [PMID 2745554]; TNC (BioGRID) [PMID 21349332]; TRIM67 (BioGRID) [PMID 36215168]; UBQLN1 (BioGRID) [PMID 21852239]; VEGFA (BioGRID/HPRD) [PMID 9792673, 25921830]; VHL (BioGRID) [PMID 35205757]; XRCC6 (IntAct/BioGRID) [PMID 21900206]; YWHAB (BioGRID) [PMID 31536960]; YWHAG (BioGRID) [PMID 31536960]; YWHAQ (BioGRID) [PMID 31536960]; YWHAZ (BioGRID) [PMID 31536960]; ZNF579 (IntAct/BioGRID) [PMID 21900206].